GO term: transposase activity
Species: Bos taurus
Database: Gene Ontology annotations
Description: Catalysis of the transposition of transposable elements or transposons. Transposases are involved in recombination required for transposition and are site-specific for the transposon/transposable element.
Identifier: GO:0004803
Parent terms: is a catalytic activity, acting on DNA
Aspect: molecular function
Evidence codes: IBA biological aspect of ancestor; IEA electronic annotation

Genes annotated directly (2):
- THAP9 (THAP domain containing 9): enables, IEA
- PGBD5 (piggyBac transposable element derived 5): enables, IEA; IBA
